# proteasome regulatory particle

Organism: Drosophila melanogaster
Source: Gene Ontology annotations
Aspect: cellular component
Evidence codes: IDA direct assay; IEA electronic annotation; ISS sequence or structural similarity

A multisubunit complex, which caps one or both ends of the proteasome core complex. This complex recognizes and unfolds ubiquitinated proteins, and translocates them to the proteasome core complex.

Genes annotated directly (21):
- Rpn1 (Regulatory particle non-ATPase 1): part of, IDA PMID:10893261; IDA PMID:14652013; IDA PMID:15946124; ISS PMID:10893261
- Rpn10 (Regulatory particle non-ATPase 10): part of, IDA PMID:10893261; IDA PMID:14652013; IDA PMID:15946124
- Rpn11 (Regulatory particle non-ATPase 11): part of, IDA PMID:10893261; IDA PMID:14652013; IDA PMID:19075009
- Rpn12 (Regulatory particle non-ATPase 12): part of, IDA PMID:10893261; IEA; ISS PMID:10893261
- Rpn12R (Regulatory particle non-ATPase 12-related): part of, IEA; ISS PMID:19277057
- Rpn13 (Regulatory particle non-ATPase 13): part of, IDA PMID:14652013
- Rpn2 (Regulatory particle non-ATPase 2): part of, IDA PMID:10893261; IDA PMID:14652013; IDA PMID:15946124; ISS PMID:10893261
- Rpn3 (Regulatory particle non-ATPase 3): part of, IDA PMID:10893261; IDA PMID:14652013; IDA PMID:15946124
- Rpn5 (Regulatory particle non-ATPase 5): part of, IDA PMID:10893261; IDA PMID:14652013; IDA PMID:15946124; ISS PMID:10893261
- Rpn6 (Regulatory particle non-ATPase 6): part of, IDA PMID:10893261; IDA PMID:14652013; ISS PMID:10893261
- Rpn7 (Regulatory particle non-ATPase 7): part of, IDA PMID:10893261; IDA PMID:14652013; IDA PMID:15946124; ISS PMID:10893261
- Rpn8 (Regulatory particle non-ATPase 8): part of, IDA PMID:10893261; IDA PMID:14652013; IEA; ISS PMID:10893261
- Rpn9 (Regulatory particle non-ATPase 9): part of, IDA PMID:10893261; IDA PMID:14652013; IDA PMID:15946124; ISS PMID:10893261
- Rpt1 (Regulatory particle triple-A ATPase 1): part of, IDA PMID:10893261; IDA PMID:14652013; IDA PMID:15946124; ISS PMID:10893261
- Rpt2 (Regulatory particle triple-A ATPase 2): part of, IDA PMID:10893261; IDA PMID:14652013; IDA PMID:15946124
- Rpt3 (Regulatory particle triple-A ATPase 3): part of, IDA PMID:10893261; IDA PMID:14652013; IDA PMID:15946124; ISS PMID:10893261
- Rpt4 (Regulatory particle triple-A ATPase 4): part of, IDA PMID:10893261; IDA PMID:14652013; ISS PMID:10893261
- Rpt5 (Regulatory particle triple-A ATPase 5): part of, IDA PMID:10893261; IDA PMID:14652013; IDA PMID:15946124; ISS PMID:10893261
- Rpt6 (Regulatory particle triple-A ATPase 6): part of, IDA PMID:10893261; IDA PMID:14652013; IDA PMID:15946124
- Uch-L5 (Ubiquitin carboxy-terminal hydrolase L5): part of, IDA PMID:10893261; IDA PMID:14652013
- Uch-L5R (Uch-L5-related): part of, ISS

Further genes annotated to more specific terms (6):
CG9588, Rpn13R, Rpt3R, Rpt4R, Rpt6R, Sem1

Identifier: GO:0005838
Synonyms: PA700-dependent proteasome activator
Parent terms: is a protein-containing complex; part of proteasome accessory complex
Child terms with annotated genes: proteasome regulatory particle, base subcomplex (13); proteasome regulatory particle, lid subcomplex (12)
